Organism: Mus musculus
Source: miEAA, GO Annotations indirect mature

microRNAs (28):
mmu-miR-539-5p, mmu-miR-20b-5p, mmu-miR-19b-3p, mmu-miR-362-5p, mmu-miR-301b-3p, mmu-miR-463-3p, mmu-miR-101b-3p, mmu-miR-93-5p, mmu-miR-20a-5p, mmu-miR-3065-5p, mmu-miR-692, mmu-miR-181a-5p, mmu-miR-106a-5p, mmu-miR-26a-5p, mmu-miR-150-5p, mmu-miR-340-5p, mmu-miR-324-3p, mmu-miR-124-3p, mmu-miR-148a-3p, mmu-miR-1199-5p, mmu-miR-5128, mmu-miR-106b-5p, mmu-miR-34b-5p, mmu-miR-206-3p, mmu-miR-5101,
mmu-miR-15a-5p, mmu-miR-706, mmu-miR-17-5p

microRNA set: endothelial cell morphogenesis (GO:0001886)
